Organism: Candida albicans SC5314
Source: Gene Ontology annotations
Aspect: biological process
Evidence codes: IBA biological aspect of ancestor; IEA electronic annotation

Genes annotated directly (2):
- CAALFM_C111790WA (bifunctional thymidylate/uridylate kinase): involved in, IBA
- RNR1 (ribonucleotide-diphosphate reductase subunit): acts upstream of or within, IEA

GO term: dTTP biosynthetic process
The chemical reactions and pathways resulting in the formation of dTTP, deoxyribosylthymine triphosphate.
Identifier: GO:0006235
Synonyms: dTTP anabolism; dTTP biosynthesis; dTTP formation; dTTP synthesis
Parent terms: is a deoxyribonucleoside triphosphate biosynthetic process; is a pyrimidine deoxyribonucleoside triphosphate biosynthetic process; is a pyrimidine deoxyribonucleotide biosynthetic process; is a dTTP metabolic process
